response to type I interferon
Rattus norvegicus, Gene Ontology annotations

Any process that results in a change in state or activity of a cell or an organism (in terms of movement, secretion, enzyme production, gene expression, etc.) as a result of a type I interferon stimulus. Type I interferons include the interferon-alpha, beta, delta, episilon, zeta, kappa, tau, and omega gene families.

Identifier: GO:0034340
Synonyms: response to type I IFN
Parent terms: is a response to cytokine; part of innate immune response
Child terms with annotated genes: cellular response to type I interferon (41)
Aspect: biological process
Evidence codes: IEA electronic annotation; ISO sequence orthology; ISS sequence or structural similarity

Genes annotated directly (5):
- Isg15 (ISG15 ubiquitin-like modifier): involved in, IEA; ISO
- Smpd1 (sphingomyelin phosphodiesterase 1): involved in, IEA; ISO
- Ch25h (cholesterol 25-hydroxylase): involved in, ISS; ISO
- Shfl (shiftless antiviral inhibitor of ribosomal frameshifting): involved in, ISS; ISO
- Setd2 (SET domain containing 2, histone lysine methyltransferase): involved in, IEA; ISO

Genes annotated directly: involved in, ISO (6):
- Ikbke (inhibitor of nuclear factor kappa B kinase subunit epsilon)
- Shmt2 (serine hydroxymethyltransferase 2)
- Sp100 (SP100 nuclear body protein)
- Stat1 (signal transducer and activator of transcription 1)
- Stat4 (signal transducer and activator of transcription 4)
- Trim56 (tripartite motif containing 56)

Further genes annotated to more specific terms (39):
Cr2, Gpr108, Hdac4, Ifi27, Ifih1, Ifitm1, Ifitm3, Ifna1, Ifna4, Ifna4l1, Ifna5, Ifnar1, Ifnar2, Ifnb1, Ifne, Ifnk, Irak1, Irf3, Irf7, Jak1, LOC120103158, LOC120103159, Mx2, Myd88, Nr1i2,
Oas1a, Oas1b, Oas1d, Oas1h, Oas1i, Oas2, Oas3, Oasl, Oasl2, Sin3a, Stat2, Trex1, Trim65, Tyk2
